# thiamine metabolic process

Organism: Xenopus tropicalis
Source: Gene Ontology annotations
Aspect: biological process
Evidence codes: IEA electronic annotation

The chemical reactions and pathways involving thiamine (vitamin B1), a water soluble vitamin present in fresh vegetables and meats, especially liver.

Genes annotated directly (2):
- thtpa (thiamine triphosphatase): acts upstream of or within, IEA
- tpk1 (thiamin pyrophosphokinase 1): acts upstream of or within, IEA

Identifier: GO:0006772
Synonyms: thiamin metabolic process; thiamin metabolism; thiamine metabolism; vitamin B1 metabolic process; vitamin B1 metabolism
Parent terms: is a primary alcohol metabolic process; is a thiamine-containing compound metabolic process
